Disease: arrhythmogenic right ventricular cardiomyopathy
Species: Mus musculus
Database: Alliance of Genome Resources disease annotations
Description: An intrinsic cardiomyopathy that is characterized by hypokinetic areas involving the free wall of the right ventricle, with fibrofatty replacement of the right ventricular myocardium, with associated arrhythmias originating in the right ventricle and limited or no involvement of the left ventricle.
Identifier: DOID:0050431
Synonyms: Arrhythmogenic Right Ventricular Cardiomyopathy Dysplasia; Arrhythmogenic Right Ventricular Dysplasia; ARVC; ARVD; ARVD-C; CARDIOMYOPATHY, ARVC
Parent terms: is a intrinsic cardiomyopathy; is a congenital heart disease
Child terms with annotated genes: catecholaminergic polymorphic ventricular tachycardia 1 (1); myofibrillar myopathy 1 (2); Naxos disease (2); arrhythmogenic right ventricular dysplasia 14 (1); arrhythmogenic right ventricular dysplasia 1 (1); arrhythmogenic right ventricular dysplasia 5 (2); arrhythmogenic right ventricular dysplasia 8 (1); arrhythmogenic right ventricular dysplasia 9 (1); arrhythmogenic right ventricular dysplasia 10 (1); arrhythmogenic right ventricular dysplasia 11 (1); arrhythmogenic right ventricular dysplasia 12 (1); arrhythmogenic right ventricular dysplasia 13 (1)
Evidence codes: IEA electronic annotation; TAS traceable author statement

Associated genes (20):
- Pkp2 (plakophilin 2): implicated via orthology, IEA based on PKP2 (Hsa)
- Lmna (lamin A): implicated via orthology, IEA based on LMNA (Hsa)
- Pdlim3 (PDZ and LIM domain 3): implicated, TAS (Pdlim3<tm1Krc>) PMID:11329061
- Dsc1 (desmocollin 1): implicated via orthology, IEA based on dsc2l (Dre)
- Il6ra (interleukin 6 receptor, alpha): marker via orthology, IEA based on IL6R (Hsa)
- Ryr2 (ryanodine receptor 2, cardiac): implicated via orthology, IEA based on RYR2 (Hsa)
- Jup (junction plakoglobin): marker via orthology, IEA based on JUP (Hsa)
- Dsg2 (desmoglein 2): implicated, TAS (Dsg2<em1Spin>) PMID:36268721 | implicated via orthology, IEA based on DSG2 (Hsa) | marker via orthology, IEA based on DSG2 (Hsa)
- Tgfb3 (transforming growth factor, beta 3): implicated via orthology, IEA based on TGFB3 (Hsa)
- Actn2 (actinin alpha 2): implicated via orthology, IEA based on ACTN2 (Hsa)
- Ppp1r13l (protein phosphatase 1, regulatory subunit 13 like): implicated, TAS (Ppp1r13l<tm1.1Xlu>) PMID:25691752
- Dsc3 (desmocollin 3): implicated via orthology, IEA based on dsc2l (Dre)
- Cdh2 (cadherin 2): implicated via orthology, IEA based on CDH2 (Hsa)
- Tmem43 (transmembrane protein 43): implicated via orthology, IEA based on TMEM43 (Hsa)
- Dsc2 (desmocollin 2): implicated via orthology, IEA based on DSC2 (Hsa); IEA based on dsc2l (Dre) | marker via orthology, IEA based on DSC2 (Hsa)
- Mir320 (microRNA 320): marker via orthology, IEA based on MIR320A (Hsa)
- Gja1 (gap junction protein, alpha 1): marker via orthology, IEA based on GJA1 (Hsa)
- Des (desmin): implicated via orthology, IEA based on DES (Hsa)
- Dsp (desmoplakin): implicated via orthology, IEA based on DSP (Hsa)
- Scn5a (sodium channel, voltage-gated, type V, alpha): marker via orthology, IEA based on SCN5A (Hsa)

Further genes annotated to more specific terms (3):
- Ctnna3 (catenin alpha 3)
- Ldb3 (LIM domain binding 3)
- Rpsa (ribosomal protein SA)
